Chaperone: other
Caenorhabditis elegans, WormCat

Genes (14):
bag-1, cnx-1, crt-1, cuc-1, cutc-1, F25G6.9, F53A3.7, stc-1, tor-1, tor-2, trap-1, trap-2, unc-23, uri-1
